GO term: glutamate decarboxylase activity
Species: Danio rerio
Database: Gene Ontology annotations
Description: Catalysis of the reaction: L-glutamate = 4-aminobutanoate + CO2.
Identifier: GO:0004351
Parent terms: is a carboxy-lyase activity
Aspect: molecular function
Evidence codes: IBA biological aspect of ancestor; IEA electronic annotation

Genes annotated directly (3):
- gad3 (glutamate decarboxylase 3): enables, IBA
- gad1a (glutamate decarboxylase 1a): enables, IEA; IBA
- gad2 (glutamate decarboxylase 2): enables, IEA; IBA
